Phenotype: Normocytic anemia
Species: Homo sapiens
Database: Human Phenotype Ontology gene annotations
Description: A kind of anemia in which the volume of the red blood cells is normal.
Identifier: HP:0001897
Synonyms: Normocytic anaemia
Parent terms: is a Anemia of inadequate production

Genes with this phenotype in their diseases (19):
- TET2 (tet methylcytosine dioxygenase 2): Myelodysplastic neoplasm with low blasts (ORPHA:98826, occasional); Systemic mastocytosis with associated hematologic neoplasm (ORPHA:98849, frequent); Acquired idiopathic sideroblastic anemia (ORPHA:75564, frequent)
- SBDS (SBDS ribosome maturation factor): Shwachman-Diamond syndrome (ORPHA:811, frequent)
- TREX1 (three prime repair exonuclease 1): Retinal vasculopathy with cerebral leukoencephalopathy and systemic manifestations (ORPHA:247691, frequent)
- ITPR3 (inositol 1,4,5-trisphosphate receptor type 3): immunodeficiency 133 (OMIM:621254, 1/1)
- TBXAS1 (thromboxane A synthase 1): ghosal hematodiaphyseal dysplasia (OMIM:231095, 2/2)
- SF3B1 (splicing factor 3b subunit 1): Acquired idiopathic sideroblastic anemia (ORPHA:75564, frequent)
- TOR1A (torsin family 1 member A): arthrogryposis multiplex congenita 5 (OMIM:618947, 1/1)
- ASXL1 (ASXL transcriptional regulator 1): Systemic mastocytosis with associated hematologic neoplasm (ORPHA:98849, frequent)
- DNAJC21 (DnaJ heat shock protein family (Hsp40) member C21): Shwachman-Diamond syndrome (ORPHA:811, frequent)
- KIT (KIT proto-oncogene, receptor tyrosine kinase): Systemic mastocytosis with associated hematologic neoplasm (ORPHA:98849, frequent)
- ATP6AP1 (ATPase H+ transporting accessory protein 1): immunodeficiency 47 (OMIM:300972, 1/1)
- TPI1 (triosephosphate isomerase 1): triosephosphate isomerase deficiency (OMIM:615512)
- RPS29 (ribosomal protein S29): Diamond-Blackfan anemia 13 (OMIM:615909)
- HK1 (hexokinase 1): non-spherocytic hemolytic anemia due to hexokinase deficiency (OMIM:235700)
- MTRR (5-methyltetrahydrofolate-homocysteine methyltransferase reductase): methylcobalamin deficiency type cblE (OMIM:236270, 2/2)
- EFL1 (elongation factor like GTPase 1): Shwachman-Diamond syndrome 2 (OMIM:617941, 4/5); Shwachman-Diamond syndrome (ORPHA:811, frequent)
- SRSF2 (serine and arginine rich splicing factor 2): Systemic mastocytosis with associated hematologic neoplasm (ORPHA:98849, frequent)
- MYD88 (MYD88 innate immune signal transduction adaptor): Waldenström macroglobulinemia (ORPHA:33226, frequent)
- ALDOA (aldolase, fructose-bisphosphate A): glycogen storage disease due to aldolase A deficiency (OMIM:611881)
